ARPP21 (Homo sapiens): relations recorded in MSigDB transcription factor motif sets

ARPP21 has its expression controlled by ALX1; CEBPB; EGR2; FOXA1; FOXJ1; FOXJ2; GATA4; HNF1A; IRF1; JUN; LEF1; MYOD1; NR3C1; PDX1; POU2F1; REPIN1; STAT1; STAT2; TCF3; TEF; TRAF4; VSX1.